Gene set: Juvenile Open Angle
Species: Homo sapiens
Database: Harmonizome dataset DisGeNET Gene-Disease Associations
Link: https://www.disgenet.org/browser/0/1/0/C4068743
Set type: disease
Association: gene-disease associations curated from genetic association studies
Measurement: genetic association by data aggregation from genome-wide association and other genetic association studies

Genes (7):
- OPTN (optineurin)
- MYOC (myocilin)
- LTBP2 (latent transforming growth factor beta binding protein 2)
- HPGDS (hematopoietic prostaglandin D synthase)
- GSTM1 (glutathione S-transferase mu 1)
- CYP1B1 (cytochrome P450 family 1 subfamily B member 1)
- GSTT1 (glutathione S-transferase theta 1)
